# Synthetic smooth muscle cell, Heart

Organism: Homo sapiens
Source: CellMarker 2.0
Tissue: Heart
Condition: normal

Marker genes (3):
- MYH10 (myosin heavy chain 10): experiment (PMID 33017217)
- TPM4 (tropomyosin 4): experiment (PMID 33017217)
- MGP (matrix Gla protein): experiment (PMID 33017217)

Cell Ontology: CL:0000192
Papers: Single-Cell Transcriptome Analysis Reveals Dynamic Cell Populations and Differential Gene Expression Patterns in Control and Aneurysmal Human Aortic Tissue. Circulation 2020 (PMID 33017217)
